Therapeutic Target Database, successful target

Drugs by highest clinical status
Approved: Cilastatin (inhibitor)

Function: Implicated in the renal metabolism of glutathione and its conjugates. Converts leukotriene D4 to leukotriene E4; it may play an important role in the regulation of leukotriene activity. Hydrolyzes a wide range of dipeptides.
EC number: EC 3.4.13.19
Class: Peptidase
Synonyms: hRDP; Renal dipeptidase; RDP; Microsomal dipeptidase; MDP; Dipeptidase 1; Dehydropeptidase-I
Gene: DPEP1
Target: Dehydropeptidase I (DPEP1)
